Organism: Homo sapiens
Source: SynGO expert annotations, shown on human orthologs

Genes annotated directly (26):
- AMPH (amphiphysin): (Intact tissue, Antibody, Electron Microscopy) PMID 1628617
- ATM (ATM serine/threonine kinase): (Cultured neurons, Antibody, Super resolution) PMID 27075534
- ATP6V1A (ATPase H+ transporting V1 subunit A): (Intact tissue, none of the above, Electron Microscopy, Western blot, Mass-spectrometry) PMID 32165585
- ATP6V1B1 (ATPase H+ transporting V1 subunit B1): (Intact tissue, Antibody, Western blot, Mass-spectrometry) PMID 23622064
- ATP6V1B2 (ATPase H+ transporting V1 subunit B2): (Intact tissue, none of the above, Electron Microscopy, Western blot, Mass-spectrometry) PMID 32165585
- ATP6V1C1 (ATPase H+ transporting V1 subunit C1): (Intact tissue, none of the above, Electron Microscopy, Western blot, Mass-spectrometry) PMID 32165585
- ATP6V1D (ATPase H+ transporting V1 subunit D): (Intact tissue, none of the above, Electron Microscopy, Western blot, Mass-spectrometry) PMID 32165585
- ATP6V1E1 (ATPase H+ transporting V1 subunit E1): (Intact tissue, none of the above, Electron Microscopy, Western blot, Mass-spectrometry) PMID 32165585
- ATP6V1F (ATPase H+ transporting V1 subunit F): (Intact tissue, none of the above, Electron Microscopy, Western blot, Mass-spectrometry) PMID 32165585
- ATP6V1G1 (ATPase H+ transporting V1 subunit G1): (Intact tissue, none of the above, Electron Microscopy, Western blot, Mass-spectrometry) PMID 32165585
- ATP6V1G2 (ATPase H+ transporting V1 subunit G2): (Intact tissue, none of the above, Electron Microscopy, Western blot, Mass-spectrometry) PMID 32165585
- ATP6V1H (ATPase H+ transporting V1 subunit H): (Intact tissue, Antibody, Western blot, Mass-spectrometry) PMID 23622064
- ATR (ATR checkpoint kinase): (Cultured neurons, Antibody, Super resolution, Confocal) PMID 29279380
- BIN1 (bridging integrator 1): (Intact tissue, Antibody, Electron Microscopy) PMID 9348539
- BTBD8 (BTB domain containing 8): (Cultured neurons, Intact tissue, Antibody, Over-expression, Confocal, Biochemical fractionation, IP + WB/MSMS, Western blot) PMID 29262337
- CLTC (clathrin heavy chain): (Intact tissue, Antibody, Western blot, Biochemical fractionation) PMID 1325974
- DOC2A (double C2 domain alpha): (Intact tissue, Antibody, Western blot, Biochemical fractionation) PMID 9115738
- DOC2B (double C2 domain beta): (Intact tissue, Antibody, Western blot, Biochemical fractionation) PMID 9115738
- GAPDH (glyceraldehyde-3-phosphate dehydrogenase): (Intact tissue, Antagonist / agonist, Antibody, Western blot, Biochemical fractionation, Transmembrane transport assay) PMID 12488440
- RPH3A (rabphilin 3A): (Intact tissue, Antibody, Western blot, Mass-spectrometry, Biochemical fractionation) PMID 17110340; (Intact tissue, Antibody, Electron Microscopy) PMID 8060298
- SGTA (small glutamine rich tetratricopeptide repeat co-chaperone alpha): (Intact tissue, Cell-free system, Over-expression, Antibody, Western blot, Biochemical fractionation, Y2H, Protein-protein interaction) PMID 11580898
- SNAP29 (synaptosome associated protein 29): (Cell-free system, Antibody, Mass-spectrometry, Biochemical fractionation) PMID 17110340
- SYN1 (synapsin I): (Cultured neurons, Antibody, Electron Microscopy) PMID 31959215; (Intact tissue, none of the above, Mass-spectrometry, Biochemical fractionation) PMID 23622064; (Intact tissue, Antibody, Western blot, Biochemical fractionation) PMID 6404912
- SYN2 (synapsin II): (Intact tissue, Over-expression, Antibody, Western blot, Biochemical fractionation) PMID 2118908; (Intact tissue, none of the above, Mass-spectrometry, Biochemical fractionation) PMID 23622064
- SYN3 (synapsin III): (Intact tissue, Antibody, Western blot, Biochemical fractionation) PMID 9539796; (Intact tissue, none of the above, Mass-spectrometry, Biochemical fractionation) PMID 23622064
- TPRG1L (tumor protein p63 regulated 1 like): (Intact tissue, Antibody, Electron Microscopy) PMID 26212709

Synaptic term: extrinsic component of synaptic vesicle membrane
Identifier: GO:0098850
Parent terms: under synaptic vesicle membrane
